Organism: Mus musculus
Source: MSigDB 2026.2.Mm, GO biological process

Members (27):
Kdm1b, Eed, Zfp57, Cdkn1c, Pik3ca, Ctcfl, Dnmt3b, Zdbf2, Kcnq1ot1, Arid4b, Gsk3b, Dnmt3l, Zfp42, Gnas, Arid4a, Ctcf, Mta2, Prmt7, Gsk3a, Smchd1, Mecp2, Gabrb3, Prdm14, Dnmt3a, Ndn,
Mycn, Trim28

Gene set: GOBP_GENOMIC_IMPRINTING
genomic imprinting
Exact source: GO:0071514
